ZBTB7A (zinc finger and BTB domain containing 7A)
Homo sapiens, TFLink, small-scale evidence

Targets (7):
- COMP (cartilage oligomeric matrix protein): chromatin immunoprecipitation assay, inferred by curator [ReMap, TRRUST]; PMID 15337766, 29087512, 29126285
- MYC (MYC proto-oncogene, bHLH transcription factor): chromatin immunoprecipitation assay, inferred by curator [GTRD, ReMap, TRRUST]; PMID 17189472, 29087512, 29126285, 27924024
- PFKP (phosphofructokinase, platelet): chromatin immunoprecipitation assay, inferred by curator [GTRD, TRRUST]; PMID 27924024, 29087512, 25184678
- SLC2A3 (solute carrier family 2 member 3): chromatin immunoprecipitation assay, inferred by curator [GTRD, ReMap, TRRUST]; PMID 27924024, 29087512, 29126285, 25184678
- CDKN2A (cyclin dependent kinase inhibitor 2A): chromatin immunoprecipitation assay, inferred by curator [GTRD, ReMap, TRRUST]; PMID 17189472, 29087512, 29126285, 27924024
- FOS (Fos proto-oncogene, AP-1 transcription factor subunit): chromatin immunoprecipitation assay, inferred by curator [GTRD, ReMap, TRRUST]; PMID 17189472, 29087512, 29126285, 27924024
- PKM (pyruvate kinase M1/2): chromatin immunoprecipitation assay, inferred by curator [GTRD, ReMap, TRRUST]; PMID 27924024, 29087512, 29126285, 25184678
